Transcription factor: KLF11 (KLF transcription factor 11)
Species: Homo sapiens
Database: ChEA3 tissue library, upper GI
Content: genes co-expressed with the factor in samples of this tissue

Co-expressed genes (300):
HLA-DQB2, RP11-576C12.1, HNRNPA1P6, GPR88, RP11-123M21.2, AC098614.1, MTRF1LP1, CHCHD2P3, TUBBP9, RP11-348H3.2, MTND1P15, ZFP1, RP11-680H20.1, CDC20P1, RPL5P7, RP11-366M4.17, RP1-140K8.2, RP11-15B17.2, TPTE2P1, ZNF534, CHRD, GSTA9P, ZNRF2P2, SLC45A1, NR1D2,
RPL7AP71, KCNA5, SNRPCP9, RP11-1029F8.1, NAGA, XXBAC-B476C20.10, ENOPH1, C8orf58, RP11-529K1.3, RPS2P35, ZSCAN9, AMD1P3, TMCO6, MTND2P32, TTC31, CCT4P2, RPL23AP43, RPS7P4, RPL21P7, RP4-641G12.3, MXRA7, ZNF485, RPL21P112, RPL23AP93, RP11-544A12.5,
STRN4, FAM174A, ZNF41, PCDHB2, TBX18, CLEC4A, ETV6, CXCR5, RPL23AP16, AC111200.2, BRINP1, RP11-315D16.2, RP11-458I7.1, IMPA2, EEF1AKMT3, ZNF603P, CH17-431G21.1, ABCF2, RP11-119F7.3, HMGN1P10, ZSWIM4, SPOP, RP11-252I14.1, PHF14, DUXAP7,
PLEKHG7, RP11-428P16.3, CDKN2C, SEC31B, CHCHD2P9, GLIS2, DMXL2, AC129778.2, HIBCH, RTP1, RP4-669P10.19, DCAF17, RP11-365D23.2, RP11-485M7.1, ST6GALNAC4P1, RP11-681H10.1, ZDHHC20P3, RP11-471J7.1, CLEC2B, TREX2, RP11-1152B5.1, RP11-9D8.1, RPL17P2, CTD-2265D6.2, LMF1,
RPA2, VPS35P1, VN1R74P, SULF1, FCRLA, ZNF532, CTDP1, NUFIP1P1, CACHD1, CDC23, RAC1P5, CTD-2339M3.1, AC005307.3, NKRF, TNRC6A, ZGRF1, C4orf46, AC009961.2, AMPD2, RP11-383F6.1, NSMAF, FIZ1, BDNF, ACER1, B9D1,
RPS18P6, RPS26P4, MTCL1, BMS1P10, MGC2752, TRPC6, SNX19, C9orf40, DPY19L4, HCFC2, IRAK2, PANK2, EPS15, AC079807.1, ZHX1-C8orf76, SERBP1P3, WSCD2, MAML1, PIK3CA, TGFBR3, AOX2P, RP11-686D22.7, MSL3, NPIPB6, RP11-163G10.2,
DNM1, ELP3, ANKZF1, CCNYL2, WDR83, DPH7, RP1-228H13.2, SHC1, INTS7, ZNF135, RP11-365F18.3, RP11-507K12.1, COQ5, CEP78, LDHAP4, ZEB2P1, NDUFS1, RBMS2, RABEPK, PPM1B, AC009133.22, MMP24, SLC35D2, C1orf115, TCF12,
ABCA6, RPE65, ZNF708, TAMALIN, MZT1, RBPMS2, FAM20B, GLRX2, ACCS, C8orf34, IDH3G, REV1, PPP1R16B, RPL7AP4, AC104451.2, AC073052.1, ERLEC1, CEP85, PIGZ, CDH23, EMSY, H2BC20P, EZH1, MTMR12, MEP1B,
SPATA31A7, PKIG, SPINK13, GCK, SNAP29, RPL3P6, MINAR1, HSD11B2, DYDC1, ROBO2, AC245100.1, SSBP2, STAT5A, ISL2, MRPL10, RP11-48B14.1, GPR63, RP11-466F5.6, MAP2K5, BPI, AP000347.4, SYNGAP1, H3C6, MAU2, RPS23P2,
PIKFYVE, PNOC, CALCB, RP11-8L18.2, RP11-256G5.1, CROCCP3, PI4KB, RPS27AP2, PGRMC2, RP11-372E1.1, GSK3B, DPY19L2P3, PDE1B, ATP6V1D, EMILIN2, UBE2Q1, PCDHGB8P, DCN, RPL34P27, RPL31P61, ANKRD39, MTND6P3, PYROXD2, VEGFD, CEP120,
QARS, STMND1, SLC25A33, STK25, RPL18P11, TRIM65, GEMIN2, MEF2A, SEC23A, KCNIP3, MEIS3, TSC1, DNAJB5, RAP2A, RP11-745A24.1, RAD17, RETREG3, RCL1, RP3-423B22.5, NFIB, TFPT, RPL21P123, RPL18AP7, ANKRD27, RCBTB1,
ABCB8, LGR4, FAM86B2, HPS3, GPN2, LURAP1, ARL6, RP1-296G17.3, SRF, MKNK1, IQSEC1, MORN5, CTC-559E9.6, MTARC2, CDH4, RP11-572P18.1, B9D2, FAHD2CP, CH17-296N19.1, CYB5D2, RPL21P18, MINDY3, SOSTDC1, TBX6, DDX59
